MODY
Homo sapiens, Orphanet rare diseases and associated genes

MODY (maturity-onset diabetes of the young) is a rare, familial, clinically and genetically heterogeneous form of diabetes characterized by young age of onset (generally 10-45 years of age) with maintenance of endogenous insulin production, lack of pancreatic beta-cell autoimmunity, absence of obesity and insulin resistance and extra-pancreatic manifestations in some subtypes.

Identifier: ORPHA:552
Parent terms: is a Rare genetic diabetes mellitus; is a Rare diabetes mellitus type 2

Associated genes (13):
- ABCC8 (ATP binding cassette subfamily C member 8): disease-causing germline mutation(s), PMID:21989597
- APPL1 (adaptor protein, phosphotyrosine interacting with PH domain and leucine zipper 1): disease-causing germline mutation(s) (loss of function), PMID:26073777
- BLK (BLK proto-oncogene, Src family tyrosine kinase): disease-causing germline mutation(s), PMID:19667185
- CEL (carboxyl ester lipase): disease-causing germline mutation(s), PMID:21844708
- GCK (glucokinase): disease-causing germline mutation(s), PMID:21844708 PMID:22498247
- HNF1A (HNF1 homeobox A): disease-causing germline mutation(s), PMID:21844708 PMID:22498247
- HNF4A (hepatocyte nuclear factor 4 alpha): disease-causing germline mutation(s), PMID:21844708 PMID:22498247
- INS (insulin): disease-causing germline mutation(s), PMID:22498247
- KCNJ11 (potassium inwardly rectifying channel subfamily J member 11): disease-causing germline mutation(s), PMID:22701567
- KLF11 (KLF transcription factor 11): disease-causing germline mutation(s), PMID:21844708
- NEUROD1 (neuronal differentiation 1): disease-causing germline mutation(s), PMID:21844708 PMID:22498247
- PAX4 (paired box 4): disease-causing germline mutation(s), PMID:17426099 PMID:21263211 PMID:22521316
- PDX1 (pancreatic and duodenal homeobox 1): disease-causing germline mutation(s), PMID:21844708 PMID:22498247
